Organism: Mus musculus
Source: Gene Ontology annotations
Aspect: biological process
Evidence codes: IEA electronic annotation; IEP expression pattern; IGI genetic interaction; IMP mutant phenotype

Genes annotated directly (8):
- Lhx1 (LIM homeobox protein 1): involved in, IEA
- Hnf1b (HNF1 homeobox B): acts upstream of or within, IGI with Wnt9b PMID:20040500; IGI with Wnt4 PMID:20040500
- Pax8 (paired box 8): involved in, IEP PMID:1723950
- Pkd1 (polycystin 1, transient receptor potential channel interacting): involved in, IEA
- Pax2 (paired box 2): involved in, IMP PMID:14695376; IEP PMID:1723950
- Wnt4 (WNT family member 4): acts upstream of or within, IGI with Hnf1b PMID:20040500
- Wnt9b (WNT family member 9B): acts upstream of or within, IMP PMID:16054034; IGI with Hnf1b PMID:20040500
- Pkd2 (polycystin 2, transient receptor potential cation channel): involved in, IEA

Further genes annotated to more specific terms (97):
- Bmp2 (bone morphogenetic protein 2)
- Robo2 (roundabout guidance receptor 2)
- Mir216b (microRNA 216b)
- Pspn (persephin)
- Myc (Myc proto-oncogene, bHLH transcription factor)
- Wnt11 (WNT family member 11)
- Agt (angiotensinogen)
- Tgfb1 (transforming growth factor, beta 1)
- Epcam (epithelial cell adhesion molecule)
- Tacstd2 (tumor-associated calcium signal transducer 2)
- Fgf1 (fibroblast growth factor 1)
- Sall1 (spalt like transcription factor 1)
- Cd44 (CD44 antigen)
- Smad4 (SMAD family member 4)
- Wnt1 (WNT family member 1)
- Fgf2 (fibroblast growth factor 2)
- Lama5 (laminin, alpha 5)
- Foxc2 (forkhead box C2)
- Bmper (BMP-binding endothelial regulator)
- Foxd1 (forkhead box D1)
- Grem1 (gremlin 1, DAN family BMP antagonist)
- Ctnnb1 (catenin beta 1)
- Hs3st3a1 (heparan sulfate (glucosamine) 3-O-sulfotransferase 3A1)
- Mir217 (microRNA 217)
- Spry1 (sprouty RTK signaling antagonist 1)
- Bdnf (brain derived neurotrophic factor)
- Bmp4 (bone morphogenetic protein 4)
- Arg2 (arginase type II)
- Gsta3 (glutathione S-transferase, alpha 3)
- Ilk (integrin linked kinase)
- Kif26b (kinesin family member 26B)
- Sdc4 (syndecan 4)
- Gdnf (glial cell line derived neurotrophic factor)
- Gli3 (GLI-Kruppel family member GLI3)
- Smad5 (SMAD family member 5)
- Bmp7 (bone morphogenetic protein 7)
- Sox9 (SRY (sex determining region Y)-box 9)
- Fgfr2 (fibroblast growth factor receptor 2)
- Timeless (timeless circadian clock 1)
- Smad7 (SMAD family member 7)
- Dchs2 (dachsous cadherin related 2)
- Wt1 (WT1 transcription factor)
- Crlf1 (cytokine receptor-like factor 1)
- Greb1l (growth regulation by estrogen in breast cancer-like)
- Six1 (sine oculis-related homeobox 1)
- Fmn1 (formin 1)
- Dlg1 (discs large MAGUK scaffold protein 1)
- Lzts2 (leucine zipper, putative tumor suppressor 2)
- Tshz3 (teashirt zinc finger family member 3)
- Eya1 (EYA transcriptional coactivator and phosphatase 1)
- Gdf11 (growth differentiation factor 11)
- Fat4 (FAT atypical cadherin 4)
- Pbx1 (pre B cell leukemia homeobox 1)
- Hoxa11 (homeobox A11)
- Tmem59l (transmembrane protein 59-like)
- Gata3 (GATA binding protein 3)
- Hey1 (hairy/enhancer-of-split related with YRPW motif 1)
- Ret (ret proto-oncogene)
- Shh (sonic hedgehog signaling molecule)
- Sfrp1 (secreted frizzled-related protein 1)
- Cer1 (cerberus 1, DAN family BMP antagonist)
- Wnt6 (WNT family member 6)
- Foxc1 (forkhead box C1)
- Cat (catalase)
- Gzf1 (GDNF-inducible zinc finger protein 1)
- Hs2st1 (heparan sulfate 2-O-sulfotransferase 1)
- Foxj1 (forkhead box J1)
- Fgfr1 (fibroblast growth factor receptor 1)
- Sim1 (single-minded family bHLH transcription factor 1)
- Pgf (placental growth factor)
- Cited1 (Cbp/p300-interacting transactivator with Glu/Asp-rich carboxy-terminal domain 1)
- Rara (retinoic acid receptor, alpha)
- Hes1 (hes family bHLH transcription factor 1)
- Gpc3 (glypican 3)
- Adamts16 (ADAM metallopeptidase with thrombospondin type 1 motif 16)
- Hs3st3b1 (heparan sulfate (glucosamine) 3-O-sulfotransferase 3B1)
- Dspp (dentin sialophosphoprotein)
- Smad6 (SMAD family member 6)
- Smad9 (SMAD family member 9)
- Hoxd11 (homeobox D11)
- Dchs1 (dachsous cadherin related 1)
- Rarb (retinoic acid receptor, beta)
- Mir216a (microRNA 216a)
- Bcl2 (B cell leukemia/lymphoma 2)
- Smad2 (SMAD family member 2)
- Ptch1 (patched 1)
- Vcan (versican)
- Ctnnbip1 (catenin beta interacting protein 1)
- Calb1 (calbindin 1)
- Npnt (nephronectin)
- Slit2 (slit guidance ligand 2)
- Tcf21 (transcription factor 21)
- Fgf8 (fibroblast growth factor 8)
- Smad3 (SMAD family member 3)
- Nog (noggin)
- Osr1 (odd-skipped related transcription factor 1)
- Smad1 (SMAD family member 1)

GO term: mesonephric tubule development
The progression of a mesonephric tubule over time, from its initial formation to the mature structure. A mesonephric tubule is an epithelial tube that is part of the mesonephros.
Identifier: GO:0072164
Parent terms: is a tube development; is a mesonephric epithelium development
Child terms with annotated genes: ureteric bud development (101); anterior mesonephric tubule development (1); posterior mesonephric tubule development (2); mesonephric tubule morphogenesis (69); mesonephric duct development (13)
